# vascular lymphangioblast

Organism: Danio rerio
Source: ZFIN single-gene phenotypes, by affected structure or process
Aspect: zebrafish anatomy

Lymphatic progenitor cells, derived from the veins, that give rise to lymphatic endothelial cells.

Genes whose perturbation gives this phenotype (28):
- arap3 (ArfGAP with RhoGAP domain, ankyrin repeat and PH domain 3): (hypoplastic) s896Tg; y1Tg + MO2-arap3 ZDB-PUB-131121-24; (hypoplastic) hu5333Tg; y1Tg + MO3-arap3 ZDB-PUB-131121-24; (hypoplastic) s896Tg; y1Tg + MO3-arap3 ZDB-PUB-131121-24
- camsap2b (calmodulin regulated spectrin associated protein family member 2b): (decreased amount) zf495Tg + MO1-camsap2b ZDB-PUB-180317-13; (morphology) zf495Tg + MO1-camsap2b ZDB-PUB-180317-13
- dre-mir-182 (microRNA 182): (absent) y1Tg + MO3-dre-mir-182 + MO4-tp53 ZDB-PUB-151016-18
- etsrp (ETS1-related protein): (absent) ci5Tg; y1Tg + MO2-etsrp ZDB-PUB-180513-11; (decreased amount) nim5Tg; nkuasgfp1aTg + MO2-etsrp ZDB-PUB-180513-11
- f2r (coagulation factor II thrombin receptor): (decreased amount) f2r<zf3742/zf3742>; y1Tg/y1Tg ZDB-PUB-211129-9; (spatial pattern) f2r<zf3742/zf3742>; y1Tg/y1Tg ZDB-PUB-211129-9
- flt4 (fms related receptor tyrosine kinase 4): (absent) flt4<um203/um203>; y1Tg ZDB-PUB-141224-21
- foxf1 (forkhead box F1): (absent) y1Tg + MO1-foxf1 + MO4-tp53 ZDB-PUB-180703-5
- gipc1 (GIPC PDZ domain containing family, member 1): (decreased amount) y1Tg + MO1-gipc1 + MO2-gipc1 ZDB-PUB-100719-62
- gnai2a (G protein subunit alpha i2a): (decreased amount) gnai2a<zf3745/zf3745>; y1Tg/y1Tg ZDB-PUB-211129-9; (spatial pattern) gnai2a<zf3745/zf3745>; y1Tg/y1Tg ZDB-PUB-211129-9
- grb2b (growth factor receptor bound protein 2b): (decreased amount) grb2b<mu404/+>; hu5333Tg; hu7135Tg ZDB-PUB-210309-4
- hdac9b (histone deacetylase 9b): (malformed) y1Tg + MO3-hdac9b + MO4-tp53 ZDB-PUB-150422-15; (malformed) y1Tg + MO4-hdac9b + MO4-tp53 ZDB-PUB-150422-15
- hoxc9a (homeobox C9a): (hypoplastic) y1Tg + MO1-hoxc9a ZDB-PUB-130403-17
- iqsec1a (IQ motif and Sec7 domain ArfGEF 1a): (decreased amount) y1Tg + MO2-iqsec1a + MO4-tp53 ZDB-PUB-140502-12; (decreased amount) y1Tg + MO1-iqsec1a + MO4-tp53 ZDB-PUB-140502-12
- iqsec1b (IQ motif and Sec7 domain ArfGEF 1b): (absent) y1Tg + MO2-iqsec1b + MO4-tp53 ZDB-PUB-140502-12; (decreased amount) y1Tg + MO2-iqsec1b + MO4-tp53 ZDB-PUB-140502-12; (decreased amount) y1Tg + MO1-iqsec1b + MO4-tp53 ZDB-PUB-140502-12
- junba (JunB proto-oncogene, AP-1 transcription factor subunit a): (absent) y1Tg + MO2-junba + MO4-tp53 ZDB-PUB-151016-18; (absent) y1Tg + CRISPR1-junba ZDB-PUB-151016-18
- junbb (JunB proto-oncogene, AP-1 transcription factor subunit b): (absent) y1Tg + CRISPR1-junbb ZDB-PUB-151016-18; (absent) y1Tg + MO3-junbb + MO4-tp53 ZDB-PUB-151016-18
- mcamb (melanoma cell adhesion molecule b): (absent) y1Tg + MO3-mcamb ZDB-PUB-170809-6; (lymphangiogenesis decreased occurrence) y1Tg + MO3-mcamb ZDB-PUB-170809-6
- mir126a (microRNA 126a): (decreased amount) y1Tg + CRISPR1-mir126a + CRISPR2-mir126a ZDB-PUB-161030-17; (absent) y1Tg + MO1-mir126a ZDB-PUB-161030-17; (decreased amount) y1Tg + CRISPR1-mir126a + CRISPR4-mir126a ZDB-PUB-161030-17; 1 more
- mmp13b (matrix metallopeptidase 13b): (spatial pattern) mmp13b<zf3746/zf3746>; y1Tg/y1Tg ZDB-PUB-211129-9; (decreased amount) mmp13b<zf3746/zf3746>; y1Tg/y1Tg ZDB-PUB-211129-9
- nova2 (NOVA alternative splicing regulator 2): (increased amount) nova2<uq14bh/uq14bh>; nz101Tg; y7Tg ZDB-PUB-190425-6
- nrp2a (neuropilin 2a): (decreased amount) y1Tg + MO1-nrp2a ZDB-PUB-100719-62
- prox1a (prospero homeobox 1a): (decreased amount) prox1a<i278/i278>; hu5333Tg; hu7135Tg ZDB-PUB-140502-14
- ptger3 (prostaglandin E receptor 3 (subtype EP3)): (aplastic/hypoplastic) y1Tg + MO2-ptger3 ZDB-PUB-190523-3; (decreased distribution) y1Tg + MO1-ptger3 ZDB-PUB-190523-3; (spatial pattern) y1Tg + MO1-ptger3 ZDB-PUB-190523-3; 3 more
- sox18 (SRY-box transcription factor 18): (decreased amount) y1Tg + MO7-sox18 ZDB-PUB-130408-15
- stab1 (stabilin 1): (hypoplastic) y1Tg + MO2-stab1 ZDB-PUB-130403-17; (hypoplastic) y1Tg + MO1-stab1 ZDB-PUB-130403-17
- stab2 (stabilin 2): (hypoplastic) y1Tg + MO2-stab2 ZDB-PUB-130403-17; (hypoplastic) y1Tg + MO3-stab2 ZDB-PUB-130403-17
- svep1 (sushi, von Willebrand factor type A, EGF and pentraxin domain containing 1): (decreased amount) svep1<hu4767/hu4767>; hu5333Tg; y1Tg ZDB-PUB-170210-6; (position) svep1<hu4767/hu4767>; y1Tg ZDB-PUB-170210-6
- vegfc (vascular endothelial growth factor c): (decreased amount) y1Tg + MO2-vegfc ZDB-PUB-130408-15; (absent) vegfc<um18/+>; y1Tg ZDB-PUB-130322-28; (cellular motility) vegfc<um18/+>; y1Tg ZDB-PUB-130322-28; 4 more

Identifier: ZFA:0009395
Parent terms: is a lymphangioblast
